Organism: Homo sapiens
Source: Human Phenotype Ontology gene annotations

Genes with this phenotype in their diseases (16):
- ACTB (actin beta): Becker nevus syndrome (ORPHA:64755, occasional)
- BMPR1B (bone morphogenetic protein receptor type 1B): Fibular aplasia-complex brachydactyly syndrome (ORPHA:2639, very frequent)
- CHD7 (chromodomain helicase DNA binding protein 7): CHARGE syndrome (ORPHA:138, occasional)
- CYP27A1 (cytochrome P450 family 27 subfamily A member 1): Cerebrotendinous xanthomatosis (ORPHA:909, frequent)
- EXT1 (exostosin glycosyltransferase 1): Multiple osteochondromas (ORPHA:321, occasional)
- EXT2 (exostosin glycosyltransferase 2): Multiple osteochondromas (ORPHA:321, occasional)
- FLNB (filamin B): Boomerang dysplasia (ORPHA:1263, very frequent)
- GDF5 (growth differentiation factor 5): Fibular aplasia-complex brachydactyly syndrome (ORPHA:2639, very frequent)
- HPGD (15-hydroxyprostaglandin dehydrogenase): Cranio-osteoarthropathy (ORPHA:1525, frequent)
- LMX1B (LIM homeobox transcription factor 1 beta): Nail-patella syndrome (ORPHA:2614, occasional)
- NF1 (neurofibromin 1): Neurofibromatosis type 1 due to NF1 mutation or intragenic deletion (ORPHA:363700, very rare)
- SEMA3E (semaphorin 3E): CHARGE syndrome (ORPHA:138, occasional)
- SHOX (SHOX homeobox): Léri-Weill dyschondrosteosis (ORPHA:240, very frequent)
- TBXAS1 (thromboxane A synthase 1): Ghosal hematodiaphyseal dysplasia (ORPHA:1802, very frequent)
- TGFB1 (transforming growth factor beta 1): Camurati-Engelmann disease (ORPHA:1328, frequent)
- WNT7A (Wnt family member 7A): Phocomelia, Schinzel type (ORPHA:2879, very frequent)

Further genes annotated to more specific terms (100):
- ADGRV1 (adhesion G protein-coupled receptor V1)
- AIFM1 (apoptosis inducing factor mitochondria associated 1)
- ALG12 (ALG12 alpha-1,6-mannosyltransferase)
- ATP7A (ATPase copper transporting alpha)
- BHLHA9 (basic helix-loop-helix family member a9)
- CCN2 (cellular communication network factor 2)
- CEP120 (centrosomal protein 120)
- CHEK2 (checkpoint kinase 2)
- CHST3 (carbohydrate sulfotransferase 3)
- CILK1 (ciliogenesis associated kinase 1)
- CLCN5 (Cl-/H+ antiporter 5)
- CLTCL1 (clathrin heavy chain like 1)
- COL10A1 (collagen type X alpha 1 chain)
- COL11A1 (collagen type XI alpha 1 chain)
- COL11A2 (collagen type XI alpha 2 chain)
- COL1A1 (collagen type I alpha 1 chain)
- COL1A2 (collagen type I alpha 2 chain)
- COL2A1 (collagen type II alpha 1 chain)
- COL9A2 (collagen type IX alpha 2 chain)
- COL9A3 (collagen type IX alpha 3 chain)
- CPA6 (carboxypeptidase A6)
- CPLANE1 (ciliogenesis and planar polarity effector complex subunit 1)
- CYP27B1 (cytochrome P450 family 27 subfamily B member 1)
- CYP2R1 (cytochrome P450 family 2 subfamily R member 1)
- DDX6 (DEAD-box helicase 6)
- DLK1 (delta like non-canonical Notch ligand 1)
- DMP1 (dentin matrix acidic phosphoprotein 1)
- DONSON (DNA replication fork stabilization factor DONSON)
- DYM (dymeclin)
- DYNC2H1 (dynein cytoplasmic 2 heavy chain 1)
- EIF4A3 (eukaryotic translation initiation factor 4A3)
- EN1 (engrailed homeobox 1)
- ENPP1 (ectonucleotide pyrophosphatase/phosphodiesterase 1)
- FGF13 (fibroblast growth factor 13)
- FGFR3 (fibroblast growth factor receptor 3)
- FIBP (FGF1 intracellular binding protein)
- FLNA (filamin A)
- FLVCR1 (FLVCR choline and heme transporter 1)
- FN1 (fibronectin 1)
- GABRA1 (gamma-aminobutyric acid type A receptor subunit alpha1)
- GABRD (gamma-aminobutyric acid type A receptor subunit delta)
- GABRG2 (gamma-aminobutyric acid type A receptor subunit gamma2)
- GeneID:105804841
- GLI3 (GLI family zinc finger 3)
- GORAB (golgin, RAB6 interacting)
- GPC6 (glypican 6)
- HCN1 (hyperpolarization activated cyclic nucleotide gated potassium channel 1)
- HYLS1 (HYLS1 centriolar and ciliogenesis associated)
- IHH (Indian hedgehog signaling molecule)
- INTU (inturned planar cell polarity protein)
- KDM6B (lysine demethylase 6B)
- LAMA5 (laminin subunit alpha 5)
- LIFR (LIF receptor subunit alpha)
- LMBR1 (limb development membrane protein 1)
- LONP1 (lon peptidase 1, mitochondrial)
- LRP5 (LDL receptor related protein 5)
- MEG3 (maternally expressed 3)
- MIR140 (microRNA 140)
- MMP13 (matrix metallopeptidase 13)
- NEK1 (NIMA related kinase 1)
- P3H1 (prolyl 3-hydroxylase 1)
- PCDH19 (protocadherin 19)
- PCNT (pericentrin)
- PCYT1A (phosphate cytidylyltransferase 1A, choline)
- PDGFRB (platelet derived growth factor receptor beta)
- PHEX (phosphate regulating endopeptidase X-linked)
- PITX1 (paired like homeodomain 1)
- POR (cytochrome p450 oxidoreductase)
- PRR12 (proline rich 12)
- PRRT2 (proline rich transmembrane protein 2)
- RB1 (RB transcriptional corepressor 1)
- RBM8A (RNA binding motif protein 8A)
- RMRP (RNA component of mitochondrial RNA processing endoribonuclease)
- RTL1 (retrotransposon Gag like 1)
- SATB2 (SATB homeobox 2)
- SCN1A (sodium voltage-gated channel alpha subunit 1)
- SCN1B (sodium voltage-gated channel beta subunit 1)
- SCN2A (sodium voltage-gated channel alpha subunit 2)
- SCN9A (sodium voltage-gated channel alpha subunit 9)
- SERPINH1 (serpin family H member 1)
- SETBP1 (SET binding protein 1)
- SHH (sonic hedgehog signaling molecule)
- SLC13A1 (solute carrier family 13 member 1)
- SLC26A2 (solute carrier family 26 member 2)
- SLC29A3 (solute carrier family 29 member 3)
- SLC31A1 (solute carrier family 31 member 1)
- SLC32A1 (solute carrier family 32 member 1)
- SLC34A3 (solute carrier family 34 member 3)
- SLC35A2 (solute carrier family 35 member A2)
- SMOC1 (SPARC related modular calcium binding 1)
- SOX9 (SRY-box transcription factor 9)
- STX1B (syntaxin 1B)
- TAF4 (TATA-box binding protein associated factor 4)
- TBC1D32 (TBC1 domain family member 32)
- TCTN3 (tectonic family member 3)
- TP53 (tumor protein p53)
- TRAPPC2 (trafficking protein particle complex subunit 2)
- TTI1 (TELO2 interacting protein 1)
- VDR (vitamin D receptor)
- ZSWIM6 (zinc finger SWIM-type containing 6)

Phenotype: Abnormal tibia morphology
Abnormality of the tibia (shinbone).
Identifier: HP:0002992
Synonyms: Abnormality of the shankbone; Abnormality of the shinbone; Abnormality of tibia morphology
Parent terms: is a Abnormality of the calf; is a Abnormal lower limb bone morphology
Child terms with annotated genes: Tibial bowing (43); Abnormality of the tibial plateaux (1); Aplasia/Hypoplasia of the tibia (36); Synostosis involving the tibia (3); Abnormal tibial metaphysis morphology (4); Abnormality of tibial epiphyses (6); Tibial pseudarthrosis (1); Triangular tibia (1); Tibial torsion (27); Thickened tibial cortex (1)
